# hereditary multiple exostoses

Organism: Mus musculus
Source: Rat Genome Database disease ontology annotations
Evidence codes: IAGP association of genotype and phenotype; IMP mutant phenotype; ISO sequence orthology

An exostosis that has material basis in a mutation on the genes EXT1, EXT2 and EXT3 which results in multiple bony spurs throughout a child's growth.

Genes annotated directly (3):
- Ext1 (exostosin glycosyltransferase 1): IAGP from MouseDO; IMP PMID:17767039; ISO from ClinVar PMID:10480354; 8 more
- Ext2 (exostosin glycosyltransferase 2): IAGP from MouseDO; ISO from ClinVar PMID:17576681; ISO from CTD PMID:23439489
- Ptpn11 (protein tyrosine phosphatase, non-receptor type 11): ISO from CTD PMID:21533187

Further genes annotated to more specific terms (7):
Pth1r, Hspg2, Lifr, Il6st, Cep290, Pde4d, Plcb4

Identifier: DOID:206
Synonyms: Bessel-Hagen disease; diaphyseal aclasis; Familial Exostoses; Familial Exostosis; Hereditary Deforming Chondrodysplasia; Hereditary Deforming Chondrodysplasias
Parent terms: is a autosomal dominant disease; is a exostosis; is a Osteochondromatosis; is a Hereditary Neoplastic Syndromes
Child terms with annotated genes: chondrodysplasia Blomstrand type (2); metachondromatosis (1); Metaphyseal Acroscyphodysplasia (1); Multiple Exostoses Type I (2); Multiple Exostoses Type II (1); Stuve-Wiedemann Syndrome (3); Kniest Like Dysplasia Lethal (1)
